# LTF (lactotransferrin)

Organism: Homo sapiens
Source: ChEA3 tissue library, innate immunity
Content: genes co-expressed with the factor in samples of this tissue

Co-expressed genes (300):
LCN2, CRISP3, OLFM4, PGLYRP1, DEFA1B, RP5-1068H6.1, DEFA3, PADI4, HAL, NLRP12, NFE2, DEFA4, KRT18P31, CDA, S100A12, GPBAR1, CMTM2, S100A9, AC012314.19, CEACAM6, SIRPB1, BST1, AGTRAP, BMX, HBA1,
MTARC1, KCNH3, S100A8, MSRB1, CSF3R, RBP7, ALPI, LTB4R, CD1D, RP1-229K20.8, TNFRSF10C, RP4-576H24.2, FCN1, RPH3A, CIDEB, SIGLEC22P, LILRA2, HBB, ASGR1, TSPAN16, RPL39P26, OR51R1P, VSIR, OR52K2, RXFP2,
ICAM3, LGALS12, FPR1, CFP, CD177, F12, NHSL2, MTCO3P23, CXCR2, HP, NAPRT, RAB3D, NINJ2, PDSS1P1, TSPAN32, ARG1, FAAH, LILRA1, RTEL1P1, FBXL5, MT1XP1, BCAS2P2, CD244, CROCC2, HBA2,
PLBD1, EEF1DP3, MPP7, VSTM1, CTBP2P8, C19orf38, CORO1A, RNASE2, TLR5, SLC46A2, OR52K1, RGS2, TSPO, CEACAM4, SLC35A1, RP11-398A8.2, IER2, OR52K3P, SULT1A4, NOTCH2NLA, CA1, PYCARD, OR7E145P, F5, FAM166AP3,
MTMR11, C3orf86P, TESC, DUSP1, GCA, PDZK1IP1, HBD, ARRDC1, CLEC12A, CTD-3214H19.16, RP11-240E2.2, FOLR3, RP11-829H16.5, HSP90AB4P, CCND3, RNASE3, RP11-586K12.13, ZBTB16, FRAT1, RP11-454P7.3, FRAT2, BPI, NHERF1, RASGRP4, P2RY13,
GIMAP1, CARS2, TAS2R60, RP11-476C8.2, AC008984.7, SELL, MNDA, RP11-767L7.2, PEAK3, CD300LF, RAB37, HEMGN, USP3, SLC24A4, RP11-484L7.2, VIPR1, CBX3P3, TSEN34, SELPLG, RP11-10L12.1, RP11-670E13.3, SLC19A1, SIRPB2, SLC16A5, S100Z,
GLULP5, RPL26P9, RLBP1, MTND1P11, GYPB, UPK3A, OPRL1, SELENBP1, S1PR4, HBM, SIGLEC14, RP11-299A16.1, RGS19, RP3-340B19.5, RP11-417B4.3, TAS2R62P, GIMAP7, MRPL55, ERICH1, CD300C, MTND2P26, TMEM256-PLSCR3, AC112497.1, RP3-384D21.2, ZNF487,
CTB-50E14.5, LSM3P2, CCNG1P1, RPS2P44, AC011380.8, HMGN1P2, HBQ1, PEMT, TRAPPC5, VNN3P, RP11-697H9.5, MYMK, RP11-40B20.1, RP11-303G3.6, PDLIM2, AC019206.1, ICAM2, RP11-166N6.3, HACD4, TREM1, CTD-3092A11.1, ADISSP, ZNF839P1, CMTM7, CLEC12B,
SLED1, STK17B, RP11-302M6.4, RP11-11M20.2, FOS, OR7E110P, AC003989.4, H3P6, RP11-119D9.4, HBZ, MEGF9, IGLV2-28, TMEM179B, FNDC3CP, RP11-271C24.3, RP13-726E6.2, RP1-37M3.8, CD302, BCKDHA, STING1, RP1-229K20.9, RP4-576H24.4, ROPN1L, IGHV1-68, IGHV1OR16-1,
SLC2A9, AL078584.1, MTCO2P11, CRISPLD2, CDH26, ZFP36L2, TRAJ38, RP11-108K3.5, NUP214, GALK1, RP3-355L5.3, LIMD2, SWSAP1, MAP10, ALAS2, CD33, CXCR1, SUPT4H1P2, ABCC6P1, TREX1, RP11-90D4.4, OR52T1P, RP11-81M19.3, CRLF3, BTNL10P,
MTCO1P11, WDR83OS, EXOSC5, AC010970.2, PGLYRP2, CRYBG2, AP004289.2, RPS20P15, HMGB1P23, FGD3, CLEC1B, RP11-629O1.3, RP11-175B9.2, TSPAN2, SLC35E1P1, CTD-2165H16.3, GLYAT, TRIM7, TMEM71, GTF3AP2, RP5-1163L11.2, CUBNP1, NDUFA8P1, RP11-379K17.5, RAB24,
RP11-34P13.15, CPPED1, OR52P2P, CLCN1, RP4-620E11.4, TKFC, HPRT1P3, RP11-106E7.1, IL17B, HEBP2, PLPP7, C16orf54, NEPNP, NOL12, RP11-398A8.1, CATSPER1, RPL29P14, COMMD9, RPL7AP28, CTD-2522E6.4, AC013286.1, LILRA5, MYL4, XXBAC-B476C20.10, HRH2
